# PAR polarity complex

Organism: Mus musculus
Source: Gene Ontology annotations
Aspect: cellular component
Evidence codes: IEA electronic annotation; ISO sequence orthology

A protein kinase complex that is required for the establishment of a cell polarity axis during the cell division cycle. Binds directly to activated CDC42 GTPase and is required for orchestrating a cellular gradient of CDC42. In S. cerevisiae components are: BEM1, CDC24 and CLA4; from worms to vertebrates it contains a PAR6 protein, PAR3 protein and an atypical PKC.

Genes annotated directly (3):
- Pard6a (par-6 family cell polarity regulator alpha): part of, ISO
- Pard3 (par-3 family cell polarity regulator): part of, ISO
- Prkci (protein kinase C, iota): part of, IEA; ISO

Identifier: GO:0120157
Synonyms: apical polarity complex
Parent terms: is a serine/threonine protein kinase complex
